Organism: Mus musculus
Source: Enrichr library MGI Mammalian Phenotype Level 4 2024
Set type: genes associated with a phenotype
Resource: http://www.informatics.jax.org/

Genes (29):
- Actn4 (actinin alpha 4)
- Adcy9 (adenylate cyclase 9)
- Artn (artemin)
- Atp11a (ATPase, class VI, type 11A)
- Chtop (chromatin target of PRMT1)
- Coro1c (coronin, actin binding protein 1C)
- Creb1 (cAMP responsive element binding protein 1)
- Erbb3 (erb-b2 receptor tyrosine kinase 3)
- Ffar3 (free fatty acid receptor 3)
- Gfra3 (glial cell line derived neurotrophic factor family receptor alpha 3)
- H13 (histocompatibility 13)
- Kifbp (kinesin family binding protein)
- Myo9a (myosin IXa)
- Ngf (nerve growth factor)
- Npat (nuclear protein in the AT region)
- Nsun2 (NOL1/NOP2/Sun domain family member 2)
- Ntf3 (neurotrophin 3)
- Ntrk1 (neurotrophic tyrosine kinase, receptor, type 1)
- Phox2a (paired-like homeobox 2a)
- Polb (polymerase (DNA directed), beta)
- Psph (phosphoserine phosphatase)
- Rala (Ras like proto-oncogene A)
- Ret (ret proto-oncogene)
- Rpgrip1l (Rpgrip1-like)
- Setd5 (SET domain containing 5)
- Sh3pxd2a (SH3 and PX domains 2A)
- Slc20a2 (solute carrier family 20, member 2)
- Ssr2 (signal sequence receptor, beta)
- Unk (unkempt family zinc finger)

Set: Small Superior Cervical Ganglion MP:0001015
